Organism: Mus musculus
Source: PathWhiz, Enrichment Map gene sets
Note: members projected from human orthologs

Genes (20):
- Arg1 (arginase, liver)
- Ckb (creatine kinase, brain)
- Eprs1 (glutamyl-prolyl-tRNA synthetase 1)
- Rars2 (arginyl-tRNA synthetase 2, mitochondrial)
- Nos1 (nitric oxide synthase 1, neuronal)
- Got1 (glutamic-oxaloacetic transaminase 1, soluble)
- Dao (D-amino acid oxidase)
- Aldh4a1 (aldehyde dehydrogenase 4 family, member A1)
- P4ha3 (procollagen-proline, 2-oxoglutarate 4-dioxygenase (proline 4-hydroxylase), alpha polypeptide III)
- Prodh (proline dehydrogenase)
- Slc25a15 (solute carrier family 25 (mitochondrial carrier ornithine transporter), member 15)
- Cps1 (carbamoyl-phosphate synthetase 1)
- Pycr2 (pyrroline-5-carboxylate reductase family, member 2)
- Asl (argininosuccinate lyase)
- Gamt (guanidinoacetate methyltransferase)
- Oat (ornithine aminotransferase)
- Glud1 (glutamate dehydrogenase 1)
- Otc (ornithine transcarbamylase)
- Ass1 (argininosuccinate synthetase 1)
- Gatm (glycine amidinotransferase (L-arginine:glycine amidinotransferase))

Pathway: L-Arginine:Glycine Amidinotransferase Deficiency
Identifier: PW000483
